PD228939
Homo sapiens, Probes & Drugs

Targets (11):
- GLA (galactosidase alpha): biochemical pActivity 4.45
- FFP: biochemical pActivity 4.3
- HPGD (15-hydroxyprostaglandin dehydrogenase): biochemical pActivity 4.5
- GAA (alpha glucosidase): biochemical pActivity 4.45
- MEN1 (menin 1): biochemical pActivity 5.75
- TDP1 (tyrosyl-DNA phosphodiesterase 1): biochemical pActivity 4.85
- KMT2A (lysine methyltransferase 2A): biochemical pActivity 5.75
- KDM4E (lysine demethylase 4E): biochemical pActivity 4.55
- ATM (ATM serine/threonine kinase): biochemical pActivity 4.55
- MAPT (microtubule associated protein tau): biochemical pActivity 4.4
- ALDH1A1 (aldehyde dehydrogenase 1 family member A1): biochemical pActivity 4.6
